microRNA set: Panic disorder
Species: Homo sapiens
Database: miEAA, MNDR precursor

microRNAs (547):
hsa-let-7a-1 hsa-let-7a-2 hsa-let-7a-3 hsa-let-7b hsa-let-7c hsa-let-7d hsa-let-7e hsa-let-7f-1 hsa-let-7f-2 hsa-let-7g hsa-let-7i hsa-mir-1-1 hsa-mir-1-2 hsa-mir-100 hsa-mir-101-1 hsa-mir-101-2 hsa-mir-103a-1 hsa-mir-103a-2 hsa-mir-103b-1 hsa-mir-103b-2 hsa-mir-105-1 hsa-mir-105-2 hsa-mir-106a hsa-mir-106b hsa-mir-107
hsa-mir-10a hsa-mir-10b hsa-mir-1179 hsa-mir-1180 hsa-mir-1181 hsa-mir-1183 hsa-mir-1202 hsa-mir-1207 hsa-mir-122 hsa-mir-1224 hsa-mir-1227 hsa-mir-1228 hsa-mir-1229 hsa-mir-1231 hsa-mir-1233-1 hsa-mir-1233-2 hsa-mir-1234 hsa-mir-1236 hsa-mir-124-1 hsa-mir-124-2 hsa-mir-124-3 hsa-mir-1245a hsa-mir-1245b hsa-mir-1246 hsa-mir-1247
hsa-mir-1249 hsa-mir-1256 hsa-mir-1258 hsa-mir-125a hsa-mir-125b-1 hsa-mir-125b-2 hsa-mir-126 hsa-mir-1260a hsa-mir-1266 hsa-mir-127 hsa-mir-1271 hsa-mir-1273c hsa-mir-1275 hsa-mir-128-1 hsa-mir-128-2 hsa-mir-1285-1 hsa-mir-1285-2 hsa-mir-1286 hsa-mir-1287 hsa-mir-129-1 hsa-mir-129-2 hsa-mir-1290 hsa-mir-1293 hsa-mir-1296 hsa-mir-1297
hsa-mir-1299 hsa-mir-1301 hsa-mir-1302-1 hsa-mir-1302-2 hsa-mir-1302-3 hsa-mir-1302-4 hsa-mir-1302-5 hsa-mir-1302-6 hsa-mir-1302-7 hsa-mir-1302-8 hsa-mir-1303 hsa-mir-1305 hsa-mir-130a hsa-mir-130b hsa-mir-132 hsa-mir-1322 hsa-mir-1323 hsa-mir-133a-1 hsa-mir-133a-2 hsa-mir-133b hsa-mir-134 hsa-mir-135a-1 hsa-mir-135a-2 hsa-mir-135b hsa-mir-136
hsa-mir-137 hsa-mir-138-1 hsa-mir-138-2 hsa-mir-139 hsa-mir-140 hsa-mir-141 hsa-mir-142 hsa-mir-143 hsa-mir-144 hsa-mir-145 hsa-mir-1469 hsa-mir-146a hsa-mir-146b hsa-mir-1471 hsa-mir-147a hsa-mir-147b hsa-mir-148a hsa-mir-148b hsa-mir-149 hsa-mir-150 hsa-mir-151a hsa-mir-151b hsa-mir-152 hsa-mir-153-1 hsa-mir-153-2
hsa-mir-154 hsa-mir-155 hsa-mir-15a hsa-mir-15b hsa-mir-16-1 hsa-mir-16-2 hsa-mir-17 hsa-mir-181a-1 hsa-mir-181a-2 hsa-mir-181b-1 hsa-mir-181b-2 hsa-mir-181c hsa-mir-181d hsa-mir-182 hsa-mir-1827 hsa-mir-183 hsa-mir-184 hsa-mir-185 hsa-mir-186 hsa-mir-187 hsa-mir-188 hsa-mir-18a hsa-mir-18b hsa-mir-1909 hsa-mir-190a
hsa-mir-190b hsa-mir-191 hsa-mir-1915 hsa-mir-192 hsa-mir-193a hsa-mir-193b hsa-mir-194-1 hsa-mir-194-2 hsa-mir-195 hsa-mir-196a-1 hsa-mir-196a-2 hsa-mir-196b hsa-mir-197 hsa-mir-198 hsa-mir-199a-1 hsa-mir-199a-2 hsa-mir-199b hsa-mir-19a hsa-mir-19b-1 hsa-mir-19b-2 hsa-mir-200a hsa-mir-200b hsa-mir-200c hsa-mir-202 hsa-mir-204
hsa-mir-205 hsa-mir-206 hsa-mir-208a hsa-mir-208b hsa-mir-20a hsa-mir-20b hsa-mir-21 hsa-mir-210 hsa-mir-211 hsa-mir-2110 hsa-mir-212 hsa-mir-214 hsa-mir-215 hsa-mir-216a hsa-mir-216b hsa-mir-217 hsa-mir-218-1 hsa-mir-218-2 hsa-mir-22 hsa-mir-221 hsa-mir-222 hsa-mir-223 hsa-mir-224 hsa-mir-2355 hsa-mir-23a
hsa-mir-23b hsa-mir-24-1 hsa-mir-24-2 hsa-mir-25 hsa-mir-26a-1 hsa-mir-26a-2 hsa-mir-26b hsa-mir-27a hsa-mir-27b hsa-mir-28 hsa-mir-2861 hsa-mir-296 hsa-mir-297 hsa-mir-298 hsa-mir-299 hsa-mir-29a hsa-mir-29b-1 hsa-mir-29b-2 hsa-mir-29c hsa-mir-300 hsa-mir-301a hsa-mir-301b hsa-mir-302a hsa-mir-302b hsa-mir-302c
hsa-mir-302d hsa-mir-302e hsa-mir-302f hsa-mir-30a hsa-mir-30b hsa-mir-30c-1 hsa-mir-30c-2 hsa-mir-30d hsa-mir-30e hsa-mir-31 hsa-mir-3130-1 hsa-mir-3130-2 hsa-mir-3148 hsa-mir-3151 hsa-mir-3163 hsa-mir-3179-1 hsa-mir-3179-2 hsa-mir-3179-3 hsa-mir-3186 hsa-mir-3196 hsa-mir-32 hsa-mir-320a hsa-mir-320b-1 hsa-mir-320b-2 hsa-mir-320c-1
hsa-mir-320c-2 hsa-mir-320d-1 hsa-mir-320d-2 hsa-mir-320e hsa-mir-323a hsa-mir-323b hsa-mir-324 hsa-mir-325 hsa-mir-326 hsa-mir-328 hsa-mir-329-1 hsa-mir-329-2 hsa-mir-330 hsa-mir-331 hsa-mir-335 hsa-mir-337 hsa-mir-338 hsa-mir-339 hsa-mir-33a hsa-mir-33b hsa-mir-340 hsa-mir-342 hsa-mir-345 hsa-mir-346 hsa-mir-34a
hsa-mir-34b hsa-mir-34c hsa-mir-361 hsa-mir-362 hsa-mir-363 hsa-mir-365a hsa-mir-365b hsa-mir-367 hsa-mir-369 hsa-mir-370 hsa-mir-371a hsa-mir-372 hsa-mir-373 hsa-mir-374a hsa-mir-374b hsa-mir-375 hsa-mir-376a-1 hsa-mir-376a-2 hsa-mir-376b hsa-mir-376c hsa-mir-377 hsa-mir-378a hsa-mir-378b hsa-mir-378c hsa-mir-378d-1
hsa-mir-378d-2 hsa-mir-378e hsa-mir-378f hsa-mir-378g hsa-mir-378h hsa-mir-378i hsa-mir-379 hsa-mir-381 hsa-mir-382 hsa-mir-383 hsa-mir-384 hsa-mir-3940 hsa-mir-409 hsa-mir-410 hsa-mir-411 hsa-mir-421 hsa-mir-422a hsa-mir-423 hsa-mir-424 hsa-mir-425 hsa-mir-4257 hsa-mir-429 hsa-mir-4306 hsa-mir-431 hsa-mir-432
hsa-mir-433 hsa-mir-448 hsa-mir-449a hsa-mir-449b hsa-mir-449c hsa-mir-450a-1 hsa-mir-450a-2 hsa-mir-450b hsa-mir-451a hsa-mir-451b hsa-mir-452 hsa-mir-454 hsa-mir-455 hsa-mir-483 hsa-mir-484 hsa-mir-485 hsa-mir-487a hsa-mir-487b hsa-mir-488 hsa-mir-489 hsa-mir-490 hsa-mir-491 hsa-mir-492 hsa-mir-493 hsa-mir-494
hsa-mir-495 hsa-mir-497 hsa-mir-498 hsa-mir-499a hsa-mir-499b hsa-mir-500a hsa-mir-500b hsa-mir-501 hsa-mir-502 hsa-mir-503 hsa-mir-504 hsa-mir-505 hsa-mir-506 hsa-mir-507 hsa-mir-508 hsa-mir-509-1 hsa-mir-509-2 hsa-mir-509-3 hsa-mir-510 hsa-mir-511 hsa-mir-512-1 hsa-mir-512-2 hsa-mir-513a-1 hsa-mir-513a-2 hsa-mir-513b
hsa-mir-513c hsa-mir-514a-1 hsa-mir-514a-2 hsa-mir-514a-3 hsa-mir-515-1 hsa-mir-515-2 hsa-mir-516a-1 hsa-mir-516a-2 hsa-mir-516b-1 hsa-mir-516b-2 hsa-mir-517a hsa-mir-517c hsa-mir-518a-1 hsa-mir-518a-2 hsa-mir-518b hsa-mir-518c hsa-mir-518e hsa-mir-518f hsa-mir-519a-1 hsa-mir-519a-2 hsa-mir-519b hsa-mir-519c hsa-mir-519d hsa-mir-519e hsa-mir-520a
hsa-mir-520b hsa-mir-520c hsa-mir-520d hsa-mir-520e hsa-mir-520f hsa-mir-520g hsa-mir-520h hsa-mir-521-1 hsa-mir-521-2 hsa-mir-522 hsa-mir-523 hsa-mir-524 hsa-mir-525 hsa-mir-526a-1 hsa-mir-526a-2 hsa-mir-526b hsa-mir-527 hsa-mir-532 hsa-mir-539 hsa-mir-542 hsa-mir-544a hsa-mir-544b hsa-mir-545 hsa-mir-548a-1 hsa-mir-548a-2
hsa-mir-548a-3 hsa-mir-548b hsa-mir-548c hsa-mir-548d-1 hsa-mir-548d-2 hsa-mir-550a-1 hsa-mir-550a-2 hsa-mir-550a-3 hsa-mir-550b-1 hsa-mir-550b-2 hsa-mir-551a hsa-mir-552 hsa-mir-557 hsa-mir-561 hsa-mir-564 hsa-mir-567 hsa-mir-569 hsa-mir-570 hsa-mir-571 hsa-mir-572 hsa-mir-574 hsa-mir-575 hsa-mir-577 hsa-mir-582 hsa-mir-583
hsa-mir-584 hsa-mir-589 hsa-mir-590 hsa-mir-591 hsa-mir-592 hsa-mir-593 hsa-mir-595 hsa-mir-596 hsa-mir-598 hsa-mir-599 hsa-mir-600 hsa-mir-601 hsa-mir-602 hsa-mir-603 hsa-mir-605 hsa-mir-608 hsa-mir-610 hsa-mir-611 hsa-mir-612 hsa-mir-614 hsa-mir-615 hsa-mir-616 hsa-mir-617 hsa-mir-619 hsa-mir-621
hsa-mir-622 hsa-mir-624 hsa-mir-625 hsa-mir-627 hsa-mir-628 hsa-mir-629 hsa-mir-630 hsa-mir-632 hsa-mir-633 hsa-mir-635 hsa-mir-636 hsa-mir-637 hsa-mir-638 hsa-mir-640 hsa-mir-641 hsa-mir-642a hsa-mir-642b hsa-mir-646 hsa-mir-647 hsa-mir-648 hsa-mir-650 hsa-mir-652 hsa-mir-654 hsa-mir-655 hsa-mir-657
hsa-mir-658 hsa-mir-659 hsa-mir-660 hsa-mir-661 hsa-mir-662 hsa-mir-663a hsa-mir-663b hsa-mir-668 hsa-mir-671 hsa-mir-675 hsa-mir-7-1 hsa-mir-7-2 hsa-mir-7-3 hsa-mir-708 hsa-mir-711 hsa-mir-718 hsa-mir-744 hsa-mir-758 hsa-mir-760 hsa-mir-765 hsa-mir-766 hsa-mir-767 hsa-mir-769 hsa-mir-873 hsa-mir-874
hsa-mir-885 hsa-mir-9-1 hsa-mir-9-2 hsa-mir-9-3 hsa-mir-922 hsa-mir-92a-1 hsa-mir-92a-2 hsa-mir-92b hsa-mir-93 hsa-mir-933 hsa-mir-935 hsa-mir-938 hsa-mir-941-1 hsa-mir-941-3 hsa-mir-941-4 hsa-mir-942 hsa-mir-944 hsa-mir-95 hsa-mir-96 hsa-mir-98 hsa-mir-99a hsa-mir-99b
